Organism: Homo sapiens
Source: Harmonizome dataset GeneRIF Biological Term Annotations
Set type: biological term
Association: gene-biological term associations from literature-supported statements describing functions of genes
Measurement: association by literature curation

Genes (8):
CYP17A1 AMH GH1 IGF1 DRD3 HP FSHR INS

Set: anovulation
